microRNA set: proline-rich region binding (GO:0070064)
Species: Rattus norvegicus
Database: miEAA, GO Annotations indirect mature

microRNAs (5):
- rno-miR-130b-3p
- rno-miR-16-5p
- rno-miR-26b-5p
- rno-miR-322-5p
- rno-miR-34a-5p
